Set: CARVEDILOL
Species: Homo sapiens
Database: Enrichr library DGIdb Drug Targets 2024
Set type: protein targets of a drug or compound
Resource: https://dgidb.org/

Genes (15):
- ADRA1A (adrenoceptor alpha 1A)
- ADRA1B (adrenoceptor alpha 1B)
- ADRA1D (adrenoceptor alpha 1D)
- ADRB1 (adrenoceptor beta 1)
- ADRB2 (adrenoceptor beta 2)
- ADRB3 (adrenoceptor beta 3)
- BAX (BCL2 associated X, apoptosis regulator)
- CYP1A2 (cytochrome P450 family 1 subfamily A member 2)
- DRD1 (dopamine receptor D1)
- GJA1 (gap junction protein alpha 1)
- GSR (glutathione-disulfide reductase)
- KDM4E (lysine demethylase 4E)
- LEP (leptin)
- NOS1 (nitric oxide synthase 1)
- XDH (xanthine dehydrogenase)
